Set: GOBP_RESPONSE_TO_GLYCOSIDE
Species: Homo sapiens
Database: MSigDB 2026.2.Hs, GO biological process
Description: response to glycoside
Exact source: GO:1903416

Members (5):
ATP1A3, ATP1A1, RAD51, ATP1A2, CALR
